Organism: Homo sapiens
Source: Harmonizome dataset GAD Gene-Disease Associations
Set type: disease
Association: gene-disease associations curated from genetic association studies
Measurement: genetic association by data aggregation from genome-wide association and other genetic association studies

Genes (26):
- ABL1 (ABL proto-oncogene 1, non-receptor tyrosine kinase)
- CEBPA (CCAAT enhancer binding protein alpha)
- CYP1A1 (cytochrome P450 family 1 subfamily A member 1)
- CYP2C19 (cytochrome P450 family 2 subfamily C member 19)
- CYP2D6 (cytochrome P450 family 2 subfamily D member 6 (gene/pseudogene))
- FAS (Fas cell surface death receptor)
- FLT3 (fms related receptor tyrosine kinase 3)
- FMO2 (flavin containing dimethylaniline monoxygenase 2)
- FMO3 (flavin containing dimethylaniline monoxygenase 3)
- GSTM1 (glutathione S-transferase mu 1)
- GSTT1 (glutathione S-transferase theta 1)
- HLA-DPB1 (major histocompatibility complex, class II, DP beta 1)
- HLA-DQA1 (major histocompatibility complex, class II, DQ alpha 1)
- HLA-DQB1 (major histocompatibility complex, class II, DQ beta 1)
- HLA-DRB1 (major histocompatibility complex, class II, DR beta 1)
- HLA-DRB4 (major histocompatibility complex, class II, DR beta 4)
- KIT (KIT proto-oncogene, receptor tyrosine kinase)
- KMT2A (lysine methyltransferase 2A)
- KRAS (KRas proto-oncogene, GTPase)
- NAT2 (N-acetyltransferase 2)
- NPM1 (nucleophosmin 1)
- NQO1 (NAD(P)H quinone dehydrogenase 1)
- NRAS (NRAS proto-oncogene, GTPase)
- PDGFRA (platelet derived growth factor receptor alpha)
- PDGFRB (platelet derived growth factor receptor beta)
- SULT1A1 (sulfotransferase family 1A member 1)

Gene list: leukemia, myeloid
